Organism: Homo sapiens
Source: Harmonizome
Gene-disease associations curated from genetic association studies

HLA-DQB1, HLA-DRB1 (hla-dr2 specificity; disease cluster belonging to disease group normalvariation (Genetic Association Database))
COMT (cell transformation, neoplastic)
F8 (chromosome inversion; hemophilia a; disease cluster belonging to disease group unknown (Genetic Association Database))
ACE, SERPINE1 (myocardial infarct; kidney disease; disease cluster belonging to disease group cardiovascular (Genetic Association Database))
PDYN (cocaine dependence/abuse; disease cluster belonging to disease group chemdependency (Genetic Association Database))
LGI1 (epilepsies, partial; epilepsy; disease cluster belonging to disease group neurological (Genetic Association Database))
UGT1A6 (peptic ulcer hemorrhage)
CYP1A2, NAT1, NAT2 (colonic polyps; abnormal tissue masses that protrude into the lumen of the colon and are tethered to the wall of the colon (Mammalian Phenotype Ontology, MP_0003269))
MMP1, MMP12, MMP3, MMP9 (carotid artery, internal, dissection;)
ELP1 (bronchial asthma (childhood & adult); disease cluster belonging to disease group immune (Genetic Association Database))
DRD2, DRD4, SLC6A4 (risperidone and perospirone; disease cluster belonging to disease group pharmacogenomic (Genetic Association Database))
TNF (chorioamnionitis; A placenta disease that is an inflammation of the fetal membranes (amnion and chorion) due to a bacterial infection. (Human Disease Ontology, DOID_0050697))
MMP3 (carotid artery atherosclerosis; disease cluster belonging to disease group cardiovascular (Genetic Association Database))
APOE (alcoholism; hyperhomocysteinemia; disease cluster belonging to disease group chemdependency (Genetic Association Database))
CXCL8 (tuberculosis disease; disease cluster belonging to disease group infection (Genetic Association Database))
TGFBI (granular corneal dystrophy)
CIBAR2, IRGM, NCF4, PHOX2B (crohn disease; ileal diseases; disease cluster belonging to disease group immune (Genetic Association Database))
NOS1 (nitric oxide, exhaled; disease cluster belonging to disease group immune (Genetic Association Database))
AGTR1, GNB3 (coronary artery vasoconstriction.; disease cluster belonging to disease group cardiovascular (Genetic Association Database))
TP53 (nasopharyngeal carcinoma.; A pharynx cancer that is located_in the nasopharynx, the uppermost region of the pharynx or throat, where the nasal passages and auditory tubes join the remainder of the upper respiratory tract. (Human Disease Ontology, DOID_9261))
CTLA4, IL10, TNF, VDR (autoimmune hepatitis; An autoimmune disease of gastrointestinal tract that results_in inflammation located_in liver caused by the body's immune system attacking the liver cells. (Human Disease Ontology, DOID_2048))
TAS1R3 (human taste sensitivity to sucrose; disease cluster belonging to disease group unknown (Genetic Association Database))
F5 (pregnancy complications, hematologic; thromboembolism; venous thrombosis; disease cluster belonging to disease group reproduction (Genetic Association Database))
ACE (connective tissue dysplasias; disease cluster belonging to disease group other (Genetic Association Database))
ITGA2, ITGB3 (premature myocardial infarction in men.; disease cluster belonging to disease group cardiovascular (Genetic Association Database))
NOS3 (coronary spasm; disease cluster belonging to disease group cardiovascular (Genetic Association Database))
ENPP1 (ossification of the posterior longitudinal ligament of the spine (opll); disease cluster belonging to disease group metabolic (Genetic Association Database))
ACE, EDN2 (atrial fibrillation; cardiomyopathy, hypertrophic; hypertrophic cardiomyopathy; disease cluster belonging to disease group cardiovascular (Genetic Association Database))
SOD1 (slowly progressive als; disease cluster belonging to disease group other (Genetic Association Database))
VEGFA (eye diseases, hereditary; pseudoxanthoma elasticum; disease cluster belonging to disease group vision (Genetic Association Database))

Collection: GAD Gene-Disease Associations
